Organism: Canis lupus familiaris
Source: Gene Ontology annotations
Aspect: biological process
Evidence codes: IEA electronic annotation

Genes annotated directly: involved in, IEA (5):
DCTN1, SLC1A1, PRKAA1, NR3C1, VPS54

Further genes annotated to more specific terms (2):
C12orf57, GRP

GO term: motor behavior
The specific neuromuscular movement of a single organism in response to external or internal stimuli.
Identifier: GO:0061744
Parent terms: is a behavior
Child terms with annotated genes: psychomotor behavior (2)
